Organism: Mus musculus
Source: singleCellBase
Tissue: Embryonic stem cells

Markers, PMID 29313530 (1):
- Vimentin

Cell type: Neural cells, Embryonic stem cells
Subtypes: Neural progenitors
Papers: Histone H3 lysine 4 monomethylation modulates long-range chromatin interactions at enhancers
